Organism: Escherichia coli K-12
Source: Gene Ontology annotations
Aspect: biological process
Evidence codes: IBA biological aspect of ancestor; IDA direct assay

Genes annotated directly (4):
- xerD (site-specific recombinase): acts upstream of or within, IDA PMID:7746851 | involved in, IDA PMID:10361305; IBA
- xerC (site-specific tyrosine recombinase): acts upstream of or within, IDA PMID:7746851 | involved in, IDA PMID:10361305; IBA
- fimB (Type 1 fimbriae regulatory protein FimB): involved in, IBA
- fimE (regulator for fimA): involved in, IBA

Complexes and other annotated entities (1):
- XerCD site-specific tyrosine recombinase complex: involved in, IDA PMID:10361305

GO term: resolution of DNA recombination intermediates
The cleavage and rejoining of intermediates, such as Holliday junctions, formed during DNA recombination to produce two intact molecules in which genetic material has been exchanged.
Identifier: GO:0071139
Synonyms: resolution of recombination intermediates
Parent terms: is a DNA metabolic process; part of DNA recombination
